Organism: Mus musculus
Source: miEAA, GO Annotations indirect mature

microRNAs (30):
- mmu-let-7a-5p
- mmu-let-7b-5p
- mmu-let-7c-5p
- mmu-let-7d-5p
- mmu-let-7e-5p
- mmu-let-7f-5p
- mmu-let-7g-5p
- mmu-let-7i-5p
- mmu-miR-10a-5p
- mmu-miR-10b-5p
- mmu-miR-1195
- mmu-miR-1199-5p
- mmu-miR-124-3p
- mmu-miR-1946a
- mmu-miR-1961
- mmu-miR-24-3p
- mmu-miR-298-5p
- mmu-miR-3082-5p
- mmu-miR-3089-5p
- mmu-miR-339-5p
- mmu-miR-466i-3p
- mmu-miR-5126
- mmu-miR-546
- mmu-miR-665-3p
- mmu-miR-706
- mmu-miR-709
- mmu-miR-758-3p
- mmu-miR-804
- mmu-miR-876-5p
- mmu-miR-98-5p

microRNA set: positive regulation of protein localization to chromosome, telomeric region (GO:1904816)
